Organism: Homo sapiens
Source: Enrichr
Each entry lists genes taking part in a curated pathway.

## Hormonal Control Of Pubertal Growth Spurt WP4194
Genes: SST, GHRH, IGF1, GH1, GNRH1

## Tyrosine Metabolism And Related Disorders WP4506
Genes: GSTZ1, HGD, TAT, HPD, FAH

## SARS CoV 2 Altering Angiogenesis Via NRP1 WP5065
Genes: ACE2, NRP1, FURIN, KDR, VEGFA

## Arachidonate Epoxygenase Epoxide Hydrolase WP678
Genes: COX8A, COX5A, CYP2C9, CYP2C8, EPHX2, GSTP1, CYP2J2

## exRNA Mechanism Of Action And Biogenesis WP2805
Genes: ERI1, XPO5, AGO2, DICER1, DROSHA, DGCR8

## miR 517 Relationship With ARCN1 And USP1 WP3596
Genes: ID1, CDKN1A, ID2, USP1, ARCN1

## COVID 19 And Endothelial Cell Senescence WP5256
Genes: IL17A, IL17RA, ANO6, IL17RC, TLR4

## Peroxiredoxin 2 Induced Ovarian Failure WP4873
Genes: MAPK10, PARP2, CYP11A1, PRDX2, HSD3B2, STAR, BAX, CASP3

## COVID 19 Thrombosis And Anticoagulation WP4927
Genes: FGB, FGG, F13A1, F13B, F2, PLG, FGA

## ROS In COVID 19 Endothelial Dysfunction WP5258
Genes: ACE2, IFNA1, TNF, NFKB1, NOX1, ICAM1, IFNAR1, TNFRSF1A

## Hijack Of Ubiquitination By SARS CoV 2 WP4860
Genes: ZYG11B, CBFB, CUL2, ELOB, UBA3, ELOC, NAE1, RBX1

## Sebaleic Acid Formation And Metabolism WP5315
Genes: ACSL1, CYP4F3, ALOX5, FADS2, FADS1

## Molybdenum Cofactor Moco Biosynthesis WP4507
Genes: MTARC2, AOX1, XDH, MOCS1, MOCS2, SUOX, GPHN

## Lacto Series Sphingolipid Metabolism WP5303
Genes: B3GALT1, B3GALT2, B3GNT5, FUT1, FUT3, FUT2

## NAD Biosynthesis II From Tryptophan WP2485
Genes: NMNAT1, TDO2, AFMID, QPRT, HAAO, KYNU, KMO, NADSYN1

## Proline And Hydroxyproline Pathways WP5026
Genes: OAT, ALDH4A1, PYCR1, PEPD, PRODH

## Phase I Biotransformations Non P450 WP136
Genes: CES1, ESD, PON1, PON3, PON2, CES5A, LIPA, CES2

## Nicotine Metabolism In Liver Cells WP1600
Genes: CYP2A6, CYP2B6, AOX1, FMO3, UGT1A4, UGT1A9

## ROBO4 And VEGF Signaling Crosstalk WP3943
Genes: ROBO4, SRC, SLIT2, KDR, RAC1, VEGFA

## Metabolism Of Alpha Linolenic Acid WP4586
Genes: ALOX5, ALOX15, ALOX12, FADS2, FADS1, PTGS2

## Disorders In Ketone Body Synthesis WP5175
Genes: HMGCL, HMGCS2, OXCT1, BDH1, ACAT1

## Hfe Effect On Hepcidin Production WP3924
Genes: HJV, ID1, TMPRSS6, HFE, HAMP, SMAD7, BMP6

## LDLRAD4 And What We Know About It WP4904
Genes: SMAD2, ATG16L1, PMEPA1, NEDD4, LDLRAD4, TGFBR1, TGFBR2

## Mitochondrial Complex II Assembly WP4920
Genes: SDHAF3, SDHAF4, SDHAF1, SDHAF2, SDHD, SDHB, SDHC, SDHA

## Non Classical Role Of Vitamin D WP5133
Genes: ACE2, ACE, CYP27B1, CYP2R1, AGTR2, AGTR1, REN, AGT

## GLP 1 In Pancreatic Islet Cells WP5447
Genes: IL6, GLP1R, SLC2A1, SLC2A2, GCG, IL6R, INS

## FTO Obesity Variant Mechanism WP3407
Genes: FTO, IRX3, TBX1, IRX5, ARID5B, PRDM16, UCP1, PPARGC1A

## Caloric Restriction And Aging WP4191
Genes: NAMPT, AKT1, IGF1, PPARGC1A, SIRT1, MTOR, PRKAB2, TP53

## Vitamin A1 And A5 X Pathways WP5397
Genes: RXRA, RXRB, RARG, RARB, RARA, RXRG

## Pentose Phosphate Metabolism WP134
Genes: G6PD, RPIA, RPE, PGLS, TALDO1, PGD, TKT

## Cell Differentiation Index WP2029
Genes: HDAC5, LEFTY2, LEFTY1, TLX3, STAT3, TLX2, SRF, TLX1

## Glial Cell Differentiation WP2276
Genes: GAP43, MAG, CNP, MSN, PLP1, MBP, TPPP

## Sulindac Metabolic Pathway WP2542
Genes: MSRA, CYP1A2, MSRB3, CYP1B1, MSRB2

## Fluoroacetic Acid Toxicity WP4966
Genes: ALDH3A2, ALDH2, ACO2, ACSS2, ALDH9A1, CS

## Ketogenesis And Ketolysis WP4742
Genes: SLC16A1, OXCT1, BDH1, CPT2, SLC2A1, ACAT1, SLC25A20, UCP2

## Kinin Kallikrein Pathway WP5089
Genes: CPN1, BDKRB1, F12, SERPING1, BDKRB2, KLKB1, KNG1

## Effects Of Nitric Oxide WP1995
Genes: MB, NOS3, AOX1, HBA1, NOS1, XDH, MT-CO1, NOS2

## Canonical NF kB Pathway WP4562
Genes: IKBKB, NFKBIA, RELA, CHUK, REL, IKBKG, NFKB1, NFKBIE

## Metastatic Brain Tumor WP2249
Genes: CDK6, PIK3R1, MYC, E2F3, TP53, CDC42

## Disorders In Ketolysis WP5195
Genes: OXCT1, BDH1, HMGCS1, ACAT1, ACAT2


Collection: WikiPathways 2024 Human
